Organism: Homo sapiens
Source: miEAA, NPInter mature

microRNAs (3):
hsa-miR-216a-3p hsa-miR-27b-3p hsa-miR-3681-3p

microRNA set: NONHSAG052681
